# Stevens-Johnson syndrome

Organism: Homo sapiens
Source: Enrichr library Rare Diseases GeneRIF ARCHS4 Predictions
Set type: genes associated with a disease
Resource: https://www.ncbi.nlm.nih.gov/gene/about-generif

Genes (200):
ARHGAP9, CXCR1, ARHGAP25, ATG16L2, WAS, MAN2B1, TNIP1, ADGRE2, ADAM8, ADGRE5, TLR2, PIK3AP1, SQOR, RGS14, FGR, FPR2, ACSL1, LILRA6, MYO1G, HLA-A, BTN3A1, LYN, GPSM3, TYMP, RASGRP4,
DENND1C, CFP, SH3BP1, DOCK8, TEP1, SIGLEC5, PTAFR, PLBD1, CYTH1, RIN3, NBEAL2, SASH3, MX2, CD37, PLCB2, NFAM1, MMP25, RHOG, ADGRG3, IL17RA, CYP4F3, NOD2, SIGLEC14, PRKCD, ADCY7,
LCP1, HK3, CSK, MVP, KLF13, APOBR, MGAT1, CTSS, NCF1, NCF4, LILRA2, TCIRG1, CASP1, ZDHHC18, PLEKHO2, ARHGAP27, SBNO2, VAV1, ARHGAP4, LILRB2, LILRB3, NCF1C, PARVG, DEF6, TAGAP,
MYO1F, CD53, HRH2, STAT6, RAC2, GNAI2, HLA-B, MCL1, NADK, C5AR1, HLA-E, EVI2B, LRCH4, LRRC25, DOCK2, TGFB1, DOK3, GBP2, IL6R, TNFRSF10C, FCGR3A, LSP1, NCKAP1L, LGALS9, RASSF5,
APBB1IP, PTPN6, IL16, GMIP, PPP1R18, ITGAM, AOAH, CORO1A, MYD88, RPS6KA1, TFEB, PSD4, TRIM25, ARHGAP45, STX11, PARP10, HCK, SIRPB2, FGD3, TMEM127, LAPTM5, CLEC7A, LITAF, PTK2B, MOB3A,
CYBA, TNFRSF14, SELPLG, PSTPIP1, TAP1, OSCAR, APOL6, LCP2, LRG1, TYK2, EFHD2, JAK3, AP5B1, SIGLEC9, ALOX5, SHKBP1, ARAP1, CCR1, IRF1, CDC42SE1, CEACAM3, THEMIS2, ARHGEF1, SPI1, HLA-C,
AQP9, NLRC5, IRF9, AKNA, TNFRSF1B, VSIR, ARRB2, CYTH4, ARHGAP30, ELF4, PTPRC, SECTM1, NCF1B, PILRA, NCF2, CCDC88B, RNF149, IL10RA, ICAM3, CSF2RB, PIK3R5, CD4, STXBP2, MPEG1, ABTB1,
VASP, TLR8, UNC93B1, FMNL1, WIPF1, DPEP2, SIRPB1, MYO9B, GLT1D1, PIK3CD, SLC12A9, GRK2, JAML, RASAL3, PPM1M, HCLS1, SMAP2, BCL3, ITGAX, SIPA1, P2RY13, TREML2, CASP4, SUN2, TRIM22
